Gene list: nlrc3
Species: Homo sapiens
Database: Harmonizome dataset GeneRIF Biological Term Annotations
Description: NLR family, CARD domain containing 3. This gene encodes a NOD-like receptor family member. The encoded protein is a cytosolic regulator of innate immunity. This protein directly interacts with stimulator of interferon genes (STING), to prevent its proper trafficking, resulting in disruption of STING-dependent activation of the innate immune response. Alternative splicing results in multiple transcript variants. [provided by RefSeq, Feb 2014] (NCBI Entrez Gene Database, 197358)
Set type: biological term
Association: gene-biological term associations from literature-supported statements describing functions of genes
Measurement: association by literature curation

Genes (4):
NLRC3 NFKB1 NLRX1 TRAF6
